Regulator: CREB3L3 (cAMP responsive element binding protein 3 like 3)
Species: Homo sapiens
Database: RegNetwork

Targets (13):
ATF6 CREB3L1 PRKACB EP300 AQP2 MITF GSK3B CEBPG CREBBP USP7 PRKX PRKACG PRKACA
